Organism: Mus musculus
Source: Alliance of Genome Resources disease annotations
Evidence codes: IEA electronic annotation

Associated genes (1):
- Abat (4-aminobutyrate aminotransferase): implicated via orthology, IEA based on ABAT (Hsa)

Disease: GABA aminotransferase deficiency
A gamma-amino butyric acid metabolism disorder that is characterized by a defect in the gene coding for gamma-aminobutyrate transaminase, which is responsible for catabolism of gamma-aminobutyric acid (GABA), an important, mostly inhibitory neurotransmitter in the central nervous system, into succinic semialdehyde.
Identifier: DOID:0060174
Synonyms: 4 alpha aminobutyrate transaminase deficiency; GABA-transaminase deficiency; Gamma aminobutyrate transaminase deficiency; gamma aminobutyric acid transaminase deficiency; gamma-amino butyric acid transaminase deficiency
Parent terms: is a gamma-amino butyric acid metabolism disorder; is a amino acid metabolic disorder
